regulation of mast cell apoptotic process
Sus scrofa, Gene Ontology annotations

Any process that modulates the frequency, rate, or extent of mast cell apoptotic process.

Identifier: GO:0033025
Parent terms: is a regulation of immune system process; is a regulation of myeloid cell apoptotic process; is a regulation of leukocyte apoptotic process
Regulates: regulates mast cell apoptotic process
Aspect: biological process
Evidence codes: IEA electronic annotation

Genes annotated directly (1):
- ADAM17 (ADAM metallopeptidase domain 17): involved in, IEA
